Organism: Drosophila melanogaster
Source: FlyBase gene groups

Members (1):
- pros (prospero)

Gene group: Prospero homeobox transcription factors (PROS)
Identifier: FBgg0000742
Parent terms: subgroup of Homeobox transcription factors (HBTF)
